Organism: Homo sapiens
Source: Probes & Drugs

Targets (7):
- ACVR1B (activin A receptor type 1B): inhibitor; biochemical pActivity 8.79
- MAPK14 (mitogen-activated protein kinase 14): inhibitor; biochemical pActivity 5.84
- MAPKAPK2 (MAPK activated protein kinase 2): inhibitor; biochemical pActivity 6.0
- PRKD2 (protein kinase D2): inhibitor; biochemical pActivity 6.09
- RPS6KA6 (ribosomal protein S6 kinase A6): inhibitor
- TGFBR1 (transforming growth factor beta receptor 1): inhibitor; biochemical pActivity 7.88; cellular pActivity 8.0
- TNIK (TRAF2 and NCK interacting kinase): inhibitor; biochemical pActivity 5.69

Compound: GW780159X
